# Growth Disorders

Organism: Homo sapiens
Source: Rat Genome Database disease ontology annotations
Evidence codes: EXP inferred from experiment; IAGP association of genotype and phenotype; IDA direct assay; ISO sequence orthology

Deviations from the average values for a specific age and sex in any or all of the following: height, weight, skeletal proportions, osseous development, or maturation of features. Included here are both acceleration and retardation of growth.

Genes annotated directly (41):
- RAB40AL (RAB40A like): EXP from CTD PMID:22581972
- PQBP1 (polyglutamine binding protein 1): EXP from CTD PMID:14634649
- PNPO (pyridoxamine 5'-phosphate oxidase): IAGP from ClinVar PMID:24266778
- SH3PXD2B (SH3 and PX domains 2B): EXP from CTD PMID:19669234
- IGF2 (insulin like growth factor 2): EXP from CTD PMID:9349812
- HMOX1 (heme oxygenase 1): EXP from CTD PMID:9884342
- RNF135 (ring finger protein 135): EXP from CTD PMID:17632510
- IGF1 (insulin like growth factor 1): IAGP PMID:8857020
- ATP7A (ATPase copper transporting alpha): EXP from CTD PMID:23064757
- IGF1R (insulin like growth factor 1 receptor): EXP from CTD PMID:14657428
- SECISBP2 (SECIS binding protein 2): EXP from CTD PMID:19602558
- ADAMTSL2 (ADAMTS like 2): EXP from CTD PMID:18677313
- ATRX (ATRX chromatin remodeler): EXP from CTD PMID:19291773
- FGD1 (FYVE, RhoGEF and PH domain containing 1): EXP from CTD PMID:10930571
- PTHLH (parathyroid hormone like hormone): EXP from CTD PMID:20170896
- RAI1 (retinoic acid induced 1): EXP from CTD PMID:18285828
- DNMT3A (DNA methyltransferase 3 alpha): EXP from CTD PMID:24614070
- GH1 (growth hormone 1): EXP from CTD PMID:15151564 | treatment, IDA PMID:10618886
- NPPC (natriuretic peptide C): EXP from CTD PMID:17676597
- BUB1B (BUB1 mitotic checkpoint serine/threonine kinase B): EXP from CTD PMID:15475955
- AFF4 (ALF transcription elongation factor 4): EXP from CTD PMID:25730767
- AVPR2 (arginine vasopressin receptor 2): EXP from CTD PMID:19703807
- JAK2 (Janus kinase 2): ISO PMID:23715123
- KCNMA1 (potassium calcium-activated channel subfamily M alpha 1): EXP from CTD PMID:28242822
- ACHE (acetylcholinesterase (Yt blood group)): EXP from CTD PMID:22898132
- TINF2 (TERF1 interacting nuclear factor 2): EXP from CTD PMID:18252230
- CBL (Cbl proto-oncogene): EXP from CTD PMID:20694012
- ERCC6 (ERCC excision repair 6, chromatin remodeling factor): EXP from CTD PMID:18628313
- MTX2 (metaxin 2): IAGP from ClinVar
- IGFALS (insulin like growth factor binding protein acid labile subunit): EXP from CTD PMID:14762184
- MIR17HG (miR-17-92a-1 cluster host gene): EXP from CTD PMID:21892160
- H4C3 (H4 clustered histone 3): EXP from CTD PMID:28920961
- TBX15 (T-box transcription factor 15): EXP from CTD PMID:19068278
- PIK3CA (phosphatidylinositol-4,5-bisphosphate 3-kinase catalytic subunit alpha): EXP from CTD PMID:22729222
- LTBP3 (latent transforming growth factor beta binding protein 3): EXP from CTD PMID:19344874
- IDH2 (isocitrate dehydrogenase (NADP(+)) 2): EXP from CTD PMID:27469509
- LPAR1 (lysophosphatidic acid receptor 1): EXP from CTD PMID:11087877
- CNTN4 (contactin 4): EXP from CTD PMID:15106122
- FGFR3 (fibroblast growth factor receptor 3): IAGP from ClinVar PMID:10053006
- AHR (aryl hydrocarbon receptor): EXP from CTD PMID:20961953
- CYP1A2 (cytochrome P450 family 1 subfamily A member 2): EXP from CTD PMID:20961953

Further genes annotated to more specific terms (285):
ABCA2 ABCB1 ACAN ACE ACTA1 ACTA2 ADIPOQ ADIPOR1 ADIPOR2 ADSS1 AGK AGRN AGT AGTR1 AGTR2 ALDH18A1 ALDH5A1 ANAPC2 ANTXR1 APOE APOH ARG1 ARID1B ASAH1 ASPM
ASXL3 ATP5F1A ATP5F1B ATP9A B3GAT3 B3GLCT BAX BCL2 BCS1L BLM BLTP1 BMP4 BMP5 CACNA1C CACNA1D CAD CASP3 CDC45 CDC6 CDK10 CDKN1C CDT1 CHD7 CHRND CHST3
CKAP2L CNTNAP1 COL11A2 COL2A1 COMT CPAP CPS1 CREBBP CTBP1 CTH CUL4B CYP11A1 CYP11B1 CYP11B2 CYP1A1 DARS1 DBR1 DCLRE1B DDX3X DES DHCR24 DKC1 DLK1 DLL1 DNMT1
DNMT3B DOCK7 DOK7 DONSON DPH1 DUSP1 DUSP5 DYNC1H1 EARS2 ECEL1 ELK1 EMG1 ESRRG FARSB FAS FASLG FBLN1 FBN1 FBXO22 FGFR2 FGFRL1 FIBP FITM2 FN1 FOS
FRA10AC1 FTO G6PC1 GDNF GFRA4 GHRL GHSR GINS3 GLDN GLUD1 GMNN GPKOW GRHL2 GRIA1 GRIK2 GRIN2A GRIN2B GSTM1 GSTT1 HADHA HDAC1 HDAC2 HEPHL1 HNF4A HSD11B2
HSPA9 HUWE1 IARS1 IGF2R IGFBP3 IHH IL1A INTS1 IRS1 IRS2 KDM6A KIF15 KMT2A LEMD2 LEP LIG1 LIG4 LINC00908 LONP1 MAF MAP2K2 MCM3 MCM5 MCM7 MDM2
MECP2 MMP14 MMP2 MT-TS1 MTHFD1 MUC1 MUC2 MUC4 MUSK MYH11 MYH7 NAA10 NALCN NBAS NCDN NDE1 NDUFA13 NF1 NFE2L2 NHEJ1 NIPBL NOS1 NOS2 NOS3 NR3C1
NSMCE2 NUP88 ORC1 ORC4 ORC6 OTC PAPSS2 PCDHGC4 PCGF2 PCK1 PCNT PDGFA PDGFB PDX1 PHF6 PHGDH PHKA1 PHKA2 PHKB PHKG2 PIEZO2 PIK3R1 PNPLA8 POC1A POLE
POLR3A POMC POT1 PPARG PPARGC1A PPP1R15B PRDX6 PSAT1 PSMC1 PSPH PTCHD1 PTF1A PTGER3 PTGS2 PTPN11 PUF60 PYCR1 RAD50 RAPSN RARG RBP1 RDH11 REN RNU4ATAC ROR2
RSPRY1 RTEL1 RTTN RYBP RYR1 RYR2 SAMD9 SCN8A SERPINE1 SHOX SHOX2 SIN3A SKIC2 SKIC3 SLC10A7 SLC25A24 SLC2A1 SLC2A2 SLC2A3 SLC30A2 SLC30A7 SLC38A2 SLF2 SLFN14 SMAD4
SMARCA4 SMC1A SMC3 SMC5 SOD1 SON SPAG16 SPIN4 SPRTN SRCAP SREBF1 STAR SZT2 TBCE TERT TFAM TFF3 THRA THRB TMPO TOP3A TRIP12 TRMT10A UBR1 UFC1
UNC13A UNC50 UNG VDR VPS13D WDR4 ZNF407 ZNF668 ZNF875 ZPR1

Identifier: DOID:9006257
Synonyms: Growth Disorder; Stunted Growth; Stunting
Parent terms: is a Pathologic Processes
Child terms with annotated genes: glycogen storage disease IX (4); acrocapitofemoral dysplasia (1); Borjeson-Forssman-Lehmann syndrome (1); PSPH deficiency (1); Ogden syndrome (1); spondyloepimetaphyseal dysplasia, Pakistani type (1); Fontaine progeroid syndrome (1); DNA ligase IV deficiency (1); Meier-Gorlin syndrome (15); hypoparathyroidism-retardation-dysmorphism syndrome (1); chromosome 17q11.2 deletion syndrome (2); syndromic X-linked intellectual disability Turner type (1); syndromic X-linked intellectual disability Cabezas type (1); Leri-Weill dyschondrosteosis (2); severe combined immunodeficiency 124 (1); Weill-Marchesani syndrome 2 (1); neurodevelopmental disorder with cataracts, poor growth, and dysmorphic facies (1); neurodevelopmental disorder with spasticity and poor growth (1); diphthamide deficiency syndrome 1 (1); Al Kaissi syndrome (1); Tayoun-Maawali syndrome (1); Peters plus syndrome (1); Clark-Baraitser syndrome (2); Larsen-like syndrome B3GAT3 type (3); Winchester syndrome (1); Bainbridge-Ropers syndrome (1); X-linked intellectual disability-hypotonic facies syndrome-1 (2); microcephaly, growth deficiency, seizures, and brain malformations (1); Siddiqi syndrome (1); neurodevelopmental disorder with poor growth, spastic tetraplegia, and hearing loss (1); neurodevelopmental disorder with poor growth and behavioral abnormalities (1); hereditary spastic paraplegia 9A (1); brachydactyly type E2 (1); Ruijs-Aalfs syndrome (1); CODAS syndrome (1); Floating-Harbor syndrome (2); SHORT syndrome (1); Ayme-Gripp syndrome (1); geleophysic dysplasia (3); SHOX-related short stature (1); Filippi syndrome (1); GAPO syndrome (1); spondylometaphyseal dysplasia corner fracture type (2); Tatton-Brown-Rahman syndrome (2); Johanson-Blizzard syndrome (1); IGF1R-RELATED DISORDER (1); Short Stature, Amelogenesis Imperfecta, and Skeletal Dysplasia with Scoliosis (1); Neurodevelopmental Disorder with Growth Retardation, Dysmorphic Facies, and Corpus Callosum Abnormalities (1); Lowry-Wood Syndrome (1); Growth Mental Deficiency Syndrome of Myhre (2); Retinal Dystrophy, Juvenile Cataracts, and Short Stature Syndrome (1); Tsukahara Syndrome (1); Epithelial Squamous Dysplasia, Keratinizing Desquamative, of Urinary Tract (1); Turnpenny-Fry Syndrome (1); Wittwer Syndrome (2); SHORT STATURE AND ADVANCED BONE AGE, WITH OR WITHOUT EARLY-ONSET OSTEOARTHRITIS AND/OR OSTEOCHONDRITIS DISSECANS (1); Pili Torti, Developmental Delay, Neurological Abnormalities (1); Wiedemann-Steiner syndrome (5); Silver-Russell Syndrome 3 (1); GROWTH RETARDATION, INTELLECTUAL DEVELOPMENTAL DISORDER, HYPOTONIA, AND HEPATOPATHY (1)
